# GDP catabolic process

Organism: Homo sapiens
Source: Gene Ontology annotations
Aspect: biological process
Evidence codes: IDA direct assay

The chemical reactions and pathways resulting in the breakdown of GDP, guanosine 5'-diphosphate.

Genes annotated directly (2):
- ENTPD4 (ectonucleoside triphosphate diphosphohydrolase 4): involved in, IDA PMID:10858452
- NUDT18 (nudix hydrolase 18): involved in, IDA PMID:22556419

Identifier: GO:0046712
Synonyms: GDP breakdown; GDP catabolism; GDP degradation
Parent terms: is a purine ribonucleotide catabolic process; is a purine ribonucleoside diphosphate catabolic process; is a GDP metabolic process
